# GOCC_STEREOCILIA_COUPLING_LINK

Organism: Homo sapiens
Source: MSigDB 2026.2.Hs, GO cellular component

stereocilia coupling link

Members (9):
- USH2A (usherin)
- ADGRV1 (adhesion G protein-coupled receptor V1)
- ANKS4B (ankyrin repeat and sterile alpha motif domain containing 4B)
- WHRN (whirlin)
- VEZT (vezatin, adherens junctions transmembrane protein)
- USH1C (USH1 protein network component harmonin)
- DIAPH3 (diaphanous related formin 3)
- MYO7B (myosin VIIB)
- PDZD7 (PDZ domain containing 7)

Exact source: GO:0002139
